# MP_ABNORMAL_HEART_VALVE_DEVELOPMENT

Organism: Mus musculus
Source: MSigDB 2026.2.Mm, Mammalian Phenotype Ontology

anomaly in the progression of a heart valve over time, from its formation to the mature structure

Members (8):
- Adam19 (ADAM metallopeptidase domain 19)
- Erbb3 (erb-b2 receptor tyrosine kinase 3)
- Hbegf (heparin-binding EGF-like growth factor)
- Igf2r (insulin-like growth factor 2 receptor)
- Myh10 (myosin, heavy polypeptide 10, non-muscle)
- Nfatc1 (nuclear factor of activated T cells, cytoplasmic, calcineurin dependent 1)
- Plce1 (phospholipase C, epsilon 1)
- Sox4 (SRY (sex determining region Y)-box 4)

Exact source: MP:0031549
